GO term: negative regulation of amyloid precursor protein biosynthetic process
Species: Sus scrofa
Database: Gene Ontology annotations
Description: Any process that stops, prevents, or reduces the frequency, rate or extent of the chemical reactions and pathways resulting in the formation of amyloid precursor protein (APP), the precursor of amyloid-beta.
Identifier: GO:0042985
Synonyms: down regulation of amyloid precursor protein biosynthetic process; down-regulation of amyloid precursor protein biosynthetic process; downregulation of amyloid precursor protein biosynthetic process; negative regulation of amyloid precursor protein anabolism; negative regulation of amyloid precursor protein biosynthesis; negative regulation of amyloid precursor protein formation
Parent terms: is a negative regulation of glycoprotein biosynthetic process; is a regulation of amyloid precursor protein biosynthetic process
Regulates: negatively regulates amyloid precursor protein biosynthetic process
Aspect: biological process
Evidence codes: IBA biological aspect of ancestor; IEA electronic annotation; ISS sequence or structural similarity

Genes annotated directly (5):
- ITM2B (integral membrane protein 2B): involved in, IBA; IEA; ISS
- ITM2C (integral membrane protein 2C): involved in, IBA
- ADAM10 (ADAM metallopeptidase domain 10): involved in, IEA
- ITM2A (integral membrane protein 2A): involved in, IBA
- GDPD5 (glycerophosphodiester phosphodiesterase domain containing 5): involved in, IEA
